Organism: Bos taurus
Source: Gene Ontology annotations
Aspect: biological process
Evidence codes: IEA electronic annotation

Genes annotated directly (1):
- LHX5 (LIM homeobox 5): involved in, IEA

GO term: spinal cord association neuron differentiation
The process in which neuroepithelial cells in the neural tube acquire specialized structural and/or functional features of association neurons. Association neurons are cells located in the dorsal portion of the spinal cord that integrate sensory input. Differentiation includes the processes involved in commitment of a cell to a specific fate.
Identifier: GO:0021527
Synonyms: spinal cord dorsal interneuron differentiation
Parent terms: is a cell differentiation in spinal cord; is a central nervous system neuron differentiation; part of dorsal spinal cord development
